# Japanese encephalitis virus prodexcised_polyprotein 1..794

Organism: Homo sapiens
Source: Enrichr library Virus-Host PPI P-HIPSTer 2020
Set type: human proteins that interact, or are predicted to interact, with a virus or viral protein
Resource: http://phipster.org/

Genes (88):
- ANKRD13C (ankyrin repeat domain 13C)
- ANKS3 (ankyrin repeat and sterile alpha motif domain containing 3)
- ANXA11 (annexin A11)
- ANXA2 (annexin A2)
- ANXA7 (annexin A7)
- APP (amyloid beta precursor protein)
- ARHGEF4 (Rho guanine nucleotide exchange factor 4)
- ARRB2 (arrestin beta 2)
- ASAP1 (ArfGAP with SH3 domain, ankyrin repeat and PH domain 1)
- ATM (ATM serine/threonine kinase)
- B2M (beta-2-microglobulin)
- BAG3 (BAG cochaperone 3)
- BIRC2 (baculoviral IAP repeat containing 2)
- BIRC3 (baculoviral IAP repeat containing 3)
- BRCA1 (BRCA1 DNA repair associated)
- CD101 (CD101 molecule)
- CD244 (CD244 molecule)
- CD4 (CD4 molecule)
- CD7 (CD7 molecule)
- CD8A (CD8 subunit alpha)
- CDK2 (cyclin dependent kinase 2)
- CDKN2A (cyclin dependent kinase inhibitor 2A)
- CSNK2A1 (casein kinase 2 alpha 1)
- CTLA4 (cytotoxic T-lymphocyte associated protein 4)
- CTNNB1 (catenin beta 1)
- CUL1 (cullin 1)
- CUL3 (cullin 3)
- EGFR (epidermal growth factor receptor)
- EP300 (EP300 lysine acetyltransferase)
- ESR1 (estrogen receptor 1)
- FN1 (fibronectin 1)
- GIT2 (GIT ArfGAP 2)
- GPA33 (glycoprotein A33)
- GRB2 (growth factor receptor bound protein 2)
- GRIN3A (glutamate ionotropic receptor NMDA type subunit 3A)
- H2BC21 (H2B clustered histone 21)
- HAPLN2 (hyaluronan and proteoglycan link protein 2)
- HGS (hepatocyte growth factor-regulated tyrosine kinase substrate)
- HSP90AA1 (heat shock protein 90 alpha family class A member 1)
- HSP90AB1 (heat shock protein 90 alpha family class B member 1)
- HSPA4 (heat shock protein family A (Hsp70) member 4)
- HSPA5 (heat shock protein family A (Hsp70) member 5)
- HSPA8 (heat shock protein family A (Hsp70) member 8)
- IGSF3 (immunoglobulin superfamily member 3)
- IGSF8 (immunoglobulin superfamily member 8)
- IGSF9 (immunoglobulin superfamily member 9)
- ILK (integrin linked kinase)
- ING2 (inhibitor of growth family member 2)
- ING4 (inhibitor of growth family member 4)
- INVS (inversin)
- ITGA4 (integrin subunit alpha 4)
- KIR3DS1 (killer cell immunoglobulin like receptor, three Ig domains and short cytoplasmic tail 1)
- LILRB1 (leukocyte immunoglobulin like receptor B1)
- LILRB2 (leukocyte immunoglobulin like receptor B2)
- MAFB (MAF bZIP transcription factor B)
- MSN (moesin)
- NFKB1 (nuclear factor kappa B subunit 1)
- NPM1 (nucleophosmin 1)
- PSMD1 (proteasome 26S subunit, non-ATPase 1)
- PSME2 (proteasome activator subunit 2)
- PSME3 (proteasome activator subunit 3)
- RABGGTA (Rab geranylgeranyltransferase subunit alpha)
- SFN (stratifin)
- SIRPA (signal regulatory protein alpha)
- SIRPB2 (signal regulatory protein beta 2)
- SMAD3 (SMAD family member 3)
- SNX1 (sorting nexin 1)
- SNX6 (sorting nexin 6)
- SPTAN1 (spectrin alpha, non-erythrocytic 1)
- SRC (SRC proto-oncogene, non-receptor tyrosine kinase)
- STAT1 (signal transducer and activator of transcription 1)
- STAT3 (signal transducer and activator of transcription 3)
- TAP1 (transporter 1, ATP binding cassette subfamily B member)
- THY1 (Thy-1 cell surface antigen)
- TP53 (tumor protein p53)
- TRGV3 (T cell receptor gamma variable 3)
- TRIM28 (tripartite motif containing 28)
- TTN (titin)
- VARS1 (valyl-tRNA synthetase 1)
- VCAM1 (vascular cell adhesion molecule 1)
- VPREB3 (V-set pre-B cell surrogate light chain 3)
- XIAP (X-linked inhibitor of apoptosis)
- YWHAB (tyrosine 3-monooxygenase/tryptophan 5-monooxygenase activation protein beta)
- YWHAE (tyrosine 3-monooxygenase/tryptophan 5-monooxygenase activation protein epsilon)
- YWHAG (tyrosine 3-monooxygenase/tryptophan 5-monooxygenase activation protein gamma)
- YWHAH (tyrosine 3-monooxygenase/tryptophan 5-monooxygenase activation protein eta)
- YWHAQ (tyrosine 3-monooxygenase/tryptophan 5-monooxygenase activation protein theta)
- YWHAZ (tyrosine 3-monooxygenase/tryptophan 5-monooxygenase activation protein zeta)
